Organism: Danio rerio
Source: FishEnrichr library WikiPathways 2018
Set type: genes taking part in a curated pathway

Genes (45):
cd151l eif4eb ywhae1 smad3b pik3r2 erbin pik3cb pik3ca itga6a yes1 mtor tp73 abl1 irs1 lama1 ptk2ab lama5 grb2b col17a1b clca1 pak1 lamc1 rhoab itgb4 badb
pik3cg prkcda fynb rac1a smad2 erbb2 eif4ebp1 zgc:153713 cdkn1a pik3r1 lamb1a pik3r3b eif6 pik3cd ar vim ywhah src ntn1a rtkna

Gene set: Alpha6-Beta4 Integrin Signaling Pathway WP1329
